Organism: Homo sapiens
Source: Enrichr library PFOCR Pathways 2023
Set type: genes read from a pathway figure of a published paper
Resource: https://pfocr.wikipathways.org/

Genes (15):
CCL2, CCL12, TLR7, TLR9, TLR5, TLR2, MYD88, CD86, TLR3, TLR1, CD80, TLR4, MPL, TLR6, TLR8

Gene list: PMC7911620 F1
Study: PMC7911620
